Pathway: glucocorticoid signaling pathway
Species: Rattus norvegicus
Database: Rat Genome Database Pathway Ontology annotations
Description: Glucocorticoids, C21-steroid hormones, initiate signaling by binding to their specific nuclear receptor to regulate metabolism, development and immune response. The major glucocorticoid is cortisol.
Identifier: PW:0000782
Parent terms: is a corticosteroid signaling pathway
Child terms with annotated genes: cortisol signaling pathway (20)
Evidence codes: IDA direct assay; IMP mutant phenotype

Genes annotated directly (2):
- Sgk1 (serum/glucocorticoid regulated kinase 1): IMP PMID:16982696
- Ncoa6 (nuclear receptor coactivator 6): IDA PMID:10866662

Further genes annotated to more specific terms (20):
Crebbp Dnaja2 Ep300 Fkbp4 Fkbp5 Hsp90aa1 Hsp90ab1 Hspa4 Kat2b Med1 Med14 Ncoa1 Ncoa2 Ncoa3 Ncor1 Ncor2 Nr3c1 Ptges3 Smarca4 Stip1
